Sarcophaga peregrina: curated Gene Ontology annotations
Source: UniProt-GOA
Evidence codes: IDA direct assay; ISS sequence or structural similarity

NAD+ poly-ADP-ribosyltransferase activity (molecular function, GO:0003950)
- Q11208 (Poly [ADP-ribose] polymerase 1): enables, ISS

NAD+-protein-aspartate ADP-ribosyltransferase activity (molecular function, GO:0140806)
- Q11208: enables, ISS

NAD+-protein-glutamate ADP-ribosyltransferase activity (molecular function, GO:0140807)
- Q11208: enables, ISS

NAD+-protein-serine ADP-ribosyltransferase activity (molecular function, GO:0140805)
- Q11208: enables, ISS

DNA-templated transcription (biological process, GO:0006351)
- Q26635 (AT-rich binding protein): involved in, IDA PMID:8307011

defense response to Gram-negative bacterium (biological process, GO:0050829)
- Q9TWW2 (Diptericin): involved in, IDA PMID:1445217

regulation of transcription by RNA polymerase II (biological process, GO:0006357)
- Q26635: involved in, IDA PMID:8307011

chromosome (cellular component, GO:0005694)
- Q11208: located in, ISS

extracellular region (cellular component, GO:0005576)
- Q9TWW2: located in, IDA PMID:1445217

nucleus (cellular component, GO:0005634)
- Q11208: located in, ISS
- Q26635: located in, IDA PMID:8307011; located in, IDA PMID:7607207
